neutral l-amino acid secondary active transmembrane transporter activity
Homo sapiens, Harmonizome dataset GO Molecular Function Annotations

Catalysis of the transfer of a neutral L-amino acid from one side of a membrane to the other, up its concentration gradient. The transporter binds the solute and undergoes a series of conformational changes. Transport works equally well in either direction and is driven by a chemiosmotic source of energy. Chemiosmotic sources of energy include uniport, symport or antiport. (Gene Ontology, GO_0005294)

Link: http://amigo.geneontology.org/amigo/term/GO:0005294
Set type: molecular function
Association: gene-molecular function associations from curated gene annotations
Measurement: association by literature curation

Genes (3):
SLC6A5 SLC6A9 SLC7A11
